Organism: Candida parapsilosis CDC317
Source: Gene Ontology annotations
Aspect: biological process
Evidence codes: IEA electronic annotation

Genes annotated directly (2):
- NAG1 (Nag1p): acts upstream of or within, IEA
- DAC1 (Dac1p): acts upstream of or within, IEA

GO term: N-acetylglucosamine metabolic process
The chemical reactions and pathways involving N-acetylglucosamine. The D isomer is a common structural unit of glycoproteins in plants, bacteria and animals; it is often the terminal sugar of an oligosaccharide group of a glycoprotein.
Identifier: GO:0006044
Synonyms: N-acetylglucosamine metabolism
Parent terms: is a amino sugar metabolic process
